Organism: Homo sapiens
Source: Human Phenotype Ontology gene annotations

Genes with this phenotype in their diseases (126):
- ADAMTSL1 (ADAMTS like 1): Microcephaly-facial dysmorphism-ocular anomalies-multiple congenital anomalies syndrome (ORPHA:521445, frequent)
- AHDC1 (AT-hook DNA binding motif containing 1): AHDC1-related intellectual disability - obstructive sleep apnea - mild dysmorphism syndrome (OMIM:615829, 3/14)
- ALDH6A1 (aldehyde dehydrogenase 6 family member A1): methylmalonate semialdehyde dehydrogenase deficiency (OMIM:614105, 1/1)
- ANKRD11 (ankyrin repeat domain 11): KBG syndrome (OMIM:148050, 1/7)
- ATRX (ATRX chromatin remodeler): X-linked alpha-thalassemia-intellectual disability syndrome (ORPHA:847, frequent); intellectual disability-hypotonic facies syndrome, X-linked, 1 (OMIM:309580)
- BAP1 (BRCA1 associated deubiquitinase 1): Kury-Isidor syndrome (OMIM:619762, 1/11)
- BORCS8 (BLOC-1 related complex subunit 8): neurodegeneration, infantile-onset, with optic atrophy and brain abnormalities (OMIM:620987, 1/5)
- BRAT1 (BRCA1 associated ATM activator 1): neurodevelopmental disorder with cerebellar atrophy and with or without seizures (OMIM:618056)
- CACNA2D1 (calcium voltage-gated channel auxiliary subunit alpha2delta 1): developmental and epileptic encephalopathy 110 (OMIM:620149, 1/2)
- CDC42 (cell division cycle 42): Takenouchi-Kosaki syndrome (ORPHA:487796, occasional)
- CDON (cell adhesion associated, oncogene regulated): Microform holoprosencephaly (ORPHA:280200, frequent)
- CHAMP1 (chromosome alignment maintaining phosphoprotein 1): neurodevelopmental disorder with hypotonia, impaired language, and dysmorphic features (OMIM:616579, 5/5)
- CHMP1A (charged multivesicular body protein 1A): pontocerebellar hypoplasia type 8 (OMIM:614961, 1/6)
- CLCN3 (Cl-/H+ antiporter 3): neurodevelopmental disorder with seizures and brain abnormalities (OMIM:619517, 2/2)
- CNTNAP2 (contactin associated protein 2): cortical dysplasia-focal epilepsy syndrome (OMIM:610042, 2/43)
- CRIPTO (cripto, EGF-CFC family member): Microform holoprosencephaly (ORPHA:280200, frequent)
- CSF1R (colony stimulating factor 1 receptor): brain abnormalities, neurodegeneration, and dysosteosclerosis (OMIM:618476, 1/4)
- CYFIP2 (cytoplasmic FMR1 interacting protein 2): developmental and epileptic encephalopathy, 65 (OMIM:618008, 1/4)
- DCHS1 (dachsous cadherin-related 1): van Maldergem syndrome 1 (OMIM:601390)
- DDB1 (damage specific DNA binding protein 1): White-Kernohan syndrome (OMIM:619426, 1/8)
- DEAF1 (DEAF1 transcription factor): intellectual disability, autosomal dominant 24 (OMIM:615828, 3/4)
- DENND5A (DENN domain containing 5A): developmental and epileptic encephalopathy, 49 (OMIM:617281, 3/3)
- DIS3L2 (DIS3 like 3'-5' exoribonuclease 2): Perlman syndrome (OMIM:267000)
- DISP1 (dispatched RND transporter family member 1): Microform holoprosencephaly (ORPHA:280200, frequent)
- DLK1 (delta like non-canonical Notch ligand 1): Kagami-Ogata syndrome due to paternal uniparental disomy of chromosome 14 (ORPHA:96334, occasional)
- DLL1 (delta like canonical Notch ligand 1): Microform holoprosencephaly (ORPHA:280200, frequent)
- DMPK (DM1 protein kinase): Congenital-onset Steinert myotonic dystrophy (ORPHA:589821, very frequent)
- DOT1L (DOT1 like histone lysine methyltransferase): Nil-Deshwar neurodevelopmental syndrome (OMIM:621265, 2/9)
- DPM1 (dolichyl-phosphate mannosyltransferase subunit 1, catalytic): DPM1-CDG (ORPHA:79322, occasional)
- EEF1A2 (eukaryotic translation elongation factor 1 alpha 2): autosomal dominant intellectual developmental disorder 38 (OMIM:616393, 2/2)
- ELFN1 (extracellular leucine rich repeat and fibronectin type III domain containing 1): Dursun-Ozgul neurodevelopmental syndrome (OMIM:621344, 1/1)
- ESAM (endothelial cell adhesion molecule): neurodevelopmental disorder with intracranial hemorrhage, seizures, and spasticity (OMIM:620371, 2/2)
- FAT4 (FAT atypical cadherin 4): van Maldergem syndrome 2 (OMIM:615546)
- FBXO11 (F-box protein 11): intellectual developmental disorder with dysmorphic facies and behavioral abnormalities (OMIM:618089, 1/20)
- FBXO28 (F-box protein 28): developmental and epileptic encephalopathy 100 (OMIM:619777, 1/1)
- FGF8 (fibroblast growth factor 8): Microform holoprosencephaly (ORPHA:280200, frequent)
- FGFR1 (fibroblast growth factor receptor 1): Microform holoprosencephaly (ORPHA:280200, frequent)
- FH (fumarate hydratase): Fumaric aciduria (ORPHA:24, occasional)
- FOXG1 (forkhead box G1): FOXG1 syndrome due to 14q12 microdeletion (ORPHA:261144, very frequent)
- FOXH1 (forkhead box H1): Microform holoprosencephaly (ORPHA:280200, frequent)
- FZD2 (frizzled class receptor 2): autosomal dominant omodysplasia (OMIM:164745, 1/2)
- GALNT2 (polypeptide N-acetylgalactosaminyltransferase 2): congenital disorder of glycosylation, type iit (OMIM:618885)
- GAS1 (growth arrest specific 1): Microform holoprosencephaly (ORPHA:280200, frequent)
- GLI2 (GLI family zinc finger 2): Microform holoprosencephaly (ORPHA:280200, frequent)
- GNAI1 (G protein subunit alpha i1): neurodevelopmental disorder with hypotonia, impaired speech, and behavioral abnormalities (OMIM:619854, 5/24)
- GOLGA2 (golgin A2): developmental delay with hypotonia, myopathy, and brain abnormalities (OMIM:620240, 1/1)
- GPC4 (glypican 4): Keipert syndrome (ORPHA:2662, frequent)
- GTF3C3 (general transcription factor IIIC subunit 3): neurodevelopmental disorder with dysmorphic facies, brain anomalies, and seizures (OMIM:621201, 3/3)
- H3-3A (H3.3 histone A): Bryant-Li-Bhoj neurodevelopmental syndrome 1 (OMIM:619720, 2/33)
- HOXB1 (homeobox B1): facial paresis, hereditary congenital, 3 (OMIM:614744, 1/1)
- IER3IP1 (immediate early response 3 interacting protein 1): microcephaly, epilepsy, and diabetes syndrome 1 (OMIM:614231)
- IL1RAPL1 (interleukin 1 receptor accessory protein like 1): intellectual developmental disorder, X-linked 21 (OMIM:300143)
- KCNH1 (potassium voltage-gated channel subfamily H member 1): Temple-Baraitser syndrome (ORPHA:420561, occasional)
- KCNJ6 (potassium inwardly rectifying channel subfamily J member 6): Keppen-Lubinsky syndrome (ORPHA:435628, frequent); Keppen-Lubinsky syndrome (OMIM:614098)
- KCNK3 (potassium two pore domain channel subfamily K member 3): developmental delay with sleep apnea (OMIM:621402, 1/1)
- KCNK9 (potassium two pore domain channel subfamily K member 9): Birk-Barel syndrome (ORPHA:166108, frequent); Birk-Barel syndrome (OMIM:612292, 11/19)
- KDM4B (lysine demethylase 4B): intellectual developmental disorder, autosomal dominant 65 (OMIM:619320, 2/9)
- KDM6A (lysine demethylase 6A): Kabuki syndrome 1 (OMIM:147920, 1/1)
- KMT2D (lysine methyltransferase 2D): Kabuki syndrome 1 (OMIM:147920, 1/1)
- MBD5 (methyl-CpG binding domain protein 5): 2q23.1 microdeletion syndrome (ORPHA:228402, frequent)
- MDGA2 (MAM domain containing glycosylphosphatidylinositol anchor 2): developmental and epileptic encephalopathy 122 (OMIM:621608, 7/8)
- MECP2 (methyl-CpG binding protein 2): Proximal Xq28 duplication syndrome (ORPHA:1762, very frequent); intellectual developmental disorder, X-linked, syndromic, Lubs type (OMIM:300260)
- MED25 (mediator complex subunit 25): congenital cataract-microcephaly-nevus flammeus simplex-severe intellectual disability syndrome (OMIM:616449); Basel-Vanagaite-Smirin-Yosef syndrome (ORPHA:464738, frequent)
- MEG3 (maternally expressed 3): Kagami-Ogata syndrome due to paternal uniparental disomy of chromosome 14 (ORPHA:96334, occasional)
- MEIS2 (Meis homeobox 2): cardiac malformation, cleft lip/palate, microcephaly, and digital anomalies (OMIM:600987, 1/1)
- MESD (mesoderm development LRP chaperone): osteogenesis imperfecta, type 20 (OMIM:618644, 2/5)
- MICU1 (mitochondrial calcium uptake 1): proximal myopathy with extrapyramidal signs (OMIM:615673, 1/13)
- MSL3 (MSL complex subunit 3): Basilicata-Akhtar syndrome (OMIM:301032, 3/16)
- MYL2 (myosin light chain 2): myopathy, myofibrillar, 12, infantile-onset, with cardiomyopathy (OMIM:619424, 7/13)
- MYOD1 (myogenic differentiation 1): myopathy, congenital, with diaphragmatic defects, respiratory insufficiency, and dysmorphic facies (OMIM:618975, 1/1)
- NCAPG2 (non-SMC condensin II complex subunit G2): Khan-Khan-Katsanis syndrome (OMIM:618460, 1/2)
- NEXMIF (neurite extension and migration factor): X-linked intellectual disability, Cantagrel type (OMIM:300912, 1/7); X-linked intellectual disability, Cantagrel type (ORPHA:85277, very frequent)
- NODAL (nodal growth differentiation factor): Microform holoprosencephaly (ORPHA:280200, frequent)
- NRCAM (neuronal cell adhesion molecule): neurodevelopmental disorder with neuromuscular and skeletal abnormalities (OMIM:619833, 2/8)
- NSRP1 (nuclear speckle splicing regulatory protein 1): neurodevelopmental disorder with spasticity, seizures, and brain abnormalities (OMIM:620001, 3/6)
- NXN (nucleoredoxin): Autosomal recessive Robinow syndrome (ORPHA:1507, frequent)
- OTUD7A (OTU deubiquitinase 7A): neurodevelopmental disorder with hypotonia and seizures (OMIM:620790, 1/2)
- PAX3 (paired box 3): Waardenburg syndrome type 3 (ORPHA:896, very frequent); Waardenburg syndrome type 1 (ORPHA:894, frequent)
- PGAP2 (post-GPI attachment to proteins 2): Hyperphosphatasia-intellectual disability syndrome (ORPHA:247262, frequent); hyperphosphatasia with impaired intellectual development syndrome 3 (OMIM:614207, 2/2)
- PGAP3 (post-GPI attachment to proteins phospholipase 3): Hyperphosphatasia-intellectual disability syndrome (ORPHA:247262, frequent); hyperphosphatasia with impaired intellectual development syndrome 4 (OMIM:615716, 5/5)
- PIGB (phosphatidylinositol glycan anchor biosynthesis class B): developmental and epileptic encephalopathy, 80 (OMIM:618580, 2/14)
- PIGL (phosphatidylinositol glycan anchor biosynthesis class L): Hyperphosphatasia-intellectual disability syndrome (ORPHA:247262, frequent)
- PIGN (phosphatidylinositol glycan anchor biosynthesis class N): Fryns syndrome (ORPHA:2059, very frequent); Multiple congenital anomalies-hypotonia-seizures syndrome (ORPHA:280633, occasional)
- PIGO (phosphatidylinositol glycan anchor biosynthesis class O): Hyperphosphatasia-intellectual disability syndrome (ORPHA:247262, frequent); hyperphosphatasia with impaired intellectual development syndrome 2 (OMIM:614749, 3/3)
- PIGT (phosphatidylinositol glycan anchor biosynthesis class T): Intellectual disability-seizures-hypophosphatasia-ophthalmic-skeletal anomalies syndrome (ORPHA:369837, occasional)
- PIGV (phosphatidylinositol glycan anchor biosynthesis class V): hyperphosphatasia with impaired intellectual development syndrome 1 (OMIM:239300); Hyperphosphatasia-intellectual disability syndrome (ORPHA:247262, frequent)
- PIGW (phosphatidylinositol glycan anchor biosynthesis class W): Hyperphosphatasia-intellectual disability syndrome (ORPHA:247262, frequent); hyperphosphatasia with intellectual disability syndrome 5 (OMIM:616025, 2/2)
- PIGY (phosphatidylinositol glycan anchor biosynthesis class Y): Hyperphosphatasia-intellectual disability syndrome (ORPHA:247262, frequent)
- PLAA (phospholipase A2 activating protein): PLAA-associated neurodevelopmental disorder (ORPHA:521426, frequent); neurodevelopmental disorder with progressive microcephaly, spasticity, and brain anomalies (OMIM:617527)
- PPP1R21 (protein phosphatase 1 regulatory subunit 21): neurodevelopmental disorder with hypotonia, facial dysmorphism, and brain abnormalities (OMIM:619383, 1/6)
- PPP2R1A (protein phosphatase 2 scaffold subunit Aalpha): Houge-Janssens syndrome 2 (OMIM:616362)
- PREPL (prolyl endopeptidase like): myasthenic syndrome, congenital, 22 (OMIM:616224, 1/1)
- PRKACB (protein kinase cAMP-activated catalytic subunit beta): cardioacrofacial dysplasia 2 (OMIM:619143, 1/4)
- PTCH1 (patched 1): Microform holoprosencephaly (ORPHA:280200, frequent)
- PURA (purine rich element binding protein A): PURA-related severe neonatal hypotonia-seizures-encephalopathy syndrome due to a point mutation (ORPHA:438216, occasional); PURA-related severe neonatal hypotonia-seizures-encephalopathy syndrome due to a point mutation (OMIM:616158, 1/11); Severe neonatal hypotonia-seizures-encephalopathy syndrome due to 5q31.3 microdeletion (ORPHA:314655, frequent)
- RAB11B (RAB11B, member RAS oncogene family): neurodevelopmental disorder with ataxic gait, absent speech, and decreased cortical white matter (OMIM:617807, 1/5)
- RAI1 (retinoic acid induced 1): Smith-Magenis syndrome (ORPHA:819, very frequent)
- RAPSN (receptor associated protein of the synapse): fetal akinesia deformation sequence 2 (OMIM:618388, 2/2)
- RNU4-2 (RNA, U4 small nuclear 2): neurodevelopmental disorder with hypotonia, brain anomalies, distinctive facies, and absent language (OMIM:620851, 11/20)
- ROR2 (ROR family WNT receptor 2): Autosomal recessive Robinow syndrome (ORPHA:1507, frequent); autosomal recessive Robinow syndrome (OMIM:268310, 1/2)
- RSPRY1 (ring finger and SPRY domain containing 1): progressive spondyloepimetaphyseal dysplasia-short stature-short fourth metatarsals-intellectual disability syndrome (OMIM:616723, 1/1); Progressive spondyloepimetaphyseal dysplasia-short stature-short fourth metatarsals-intellectual disability syndrome (ORPHA:457395, very frequent)
- RTL1 (retrotransposon Gag like 1): Kagami-Ogata syndrome due to paternal uniparental disomy of chromosome 14 (ORPHA:96334, occasional)
- RYR1 (ryanodine receptor 1): Congenital multicore myopathy with external ophthalmoplegia (ORPHA:98905, occasional)
- SCN4A (sodium voltage-gated channel alpha subunit 4): congenital myopathy 22B (OMIM:620369, 1/10)
- SHH (sonic hedgehog signaling molecule): Microform holoprosencephaly (ORPHA:280200, frequent)
- SIX3 (SIX homeobox 3): Microform holoprosencephaly (ORPHA:280200, frequent)
- SLC25A46 (solute carrier family 25 member 46): neuropathy, hereditary motor and sensory, type 6B (OMIM:616505)
- SLC4A10 (solute carrier family 4 member 10): neurodevelopmental disorder with hypotonia and characteristic brain abnormalities (OMIM:620746, 1/5)
- SMPD4 (sphingomyelin phosphodiesterase 4): neurodevelopmental disorder with microcephaly, arthrogryposis, and structural brain anomalies (OMIM:618622, 3/21)
- SPOUT1 (SPOUT domain containing methyltransferase 1): neurodevelopmental disorder with poor growth, seizures, and brain abnormalities (OMIM:621154, 1/1)
- STRADA (STE20 related adaptor alpha): Polyhydramnios-megalencephaly-symptomatic epilepsy syndrome (ORPHA:500533, occasional)
- SUFU (SUFU negative regulator of hedgehog signaling): Microform holoprosencephaly (ORPHA:280200, frequent)
- TAF8 (TATA-box binding protein associated factor 8): neurodevelopmental disorder with severe motor impairment, absent language, cerebral hypomyelination, and brain atrophy (OMIM:619972, 1/1)
- TBCK (TBC1 domain containing kinase): hypotonia, infantile, with psychomotor retardation and characteristic facies 3 (OMIM:616900, 7/21); TBCK-related encephalopathy-severe hypotonia-craniofacial dysmorphism syndrome (ORPHA:488632, occasional)
- TCF20 (transcription factor 20): developmental delay with variable intellectual impairment and behavioral abnormalities (OMIM:618430)
- TGFB3 (transforming growth factor beta 3): Rienhoff syndrome (OMIM:615582, 1/1)
- TGIF1 (TGFB induced factor homeobox 1): Microform holoprosencephaly (ORPHA:280200, frequent)
- TMEM147 (transmembrane protein 147): neurodevelopmental disorder with facial dysmorphism, absent language, and pseudo-pelger-huet anomaly (OMIM:620075, 11/22)
- TMEM237 (transmembrane protein 237): Joubert syndrome 14 (OMIM:614424)
- TTC5 (tetratricopeptide repeat domain 5): neurodevelopmental disorder with cerebral atrophy and variable facial dysmorphism (OMIM:619244, 4/8)
- UFC1 (ubiquitin-fold modifier conjugating enzyme 1): neurodevelopmental disorder with spasticity and poor growth (OMIM:618076, 1/8)
- WBP4 (WW domain binding protein 4): NEURODEVELOPMENTAL DISORDER WITH HYPOTONIA, FEEDING DIFFICULTIES, FACIAL DYSMORPHISM, AND BRAIN ABNORMALITIES (OMIM:620852, 2/9)
- WDR4 (WDR4 tRNA N7-guanosine methyltransferase non-catalytic subunit): microcephaly, growth deficiency, seizures, and brain malformations (OMIM:618346, 1/2)
- WDR83OS (WD repeat domain 83 opposite strand): neurodevelopmental disorder with variable familial hypercholanemia (OMIM:621016, 7/13)
- ZIC2 (Zic family zinc finger 2): Microform holoprosencephaly (ORPHA:280200, frequent)
- ZNHIT3 (zinc finger HIT-type containing 3): PEHO syndrome (OMIM:260565)

Phenotype: Tented upper lip vermilion
Triangular appearance of the oral aperture with the apex in the midpoint of the upper vermilion and the lower vermilion forming the base.
Identifier: HP:0010804
Synonyms: Inverted V-shaped upper lip
Parent terms: is a Abnormality of upper lip vermillion
